GO term: endoplasmic reticulum chaperone complex
Species: Aspergillus nidulans FGSC A4
Database: Gene Ontology annotations
Description: A protein complex that is located in the endoplasmic reticulum and is composed of chaperone proteins, including BiP, GRP94; CaBP1, protein disulfide isomerase (PDI), ERdj3, cyclophilin B, ERp72, GRP170, UDP-glucosyltransferase, and SDF2-L1.
Identifier: GO:0034663
Synonyms: ER chaperone complex
Parent terms: is a endoplasmic reticulum protein-containing complex
Aspect: cellular component
Evidence codes: IBA biological aspect of ancestor

Genes annotated directly (2):
- bipA (Hsp70 family chaperone bipA): part of, IBA
- ANIA_00847 (Hsp70 family protein): part of, IBA
